Organism: Homo sapiens
Source: Harmonizome dataset ChEA Transcription Factor Binding Site Profiles
Set type: transcription factor binding site profile
Association: gene-transcription factor binding site profile associations from low-throughput or high-throughput transcription factor functional studies
Measurement: association by data aggregation

Genes (1721):
OR10AD1, OR5P2, SACS, MUC2, OR10A7, PDE1B, ZNF527, CSNK2A3, CABLES1, PRPS1, FAM156A, PRTG, IL4I1, SMS, ANKFY1, STK33, FDXR, HNF4A, MYH10, SEC14L1, SERPINA7, SNRPF, TEAD4, FAM76B, ALDH3A1,
MLLT1, ESRRA, RPS2, OR5AK2, GNAS, PRELID3A, ZNF264, SERPINB13, CEP164, ZNF287, DEFB108B, CHRDL1, MAFB, APOD, DCPS, BMP2, DTX3, DDX10, HNRNPC, SLC6A4, CCL7, VAC14, LRIG3, SIRT2, POFUT2,
ZNF215, HNF1B, DHPS, SLC25A14, PRKY, RGS9, KCNE3, MAP3K15, OR52D1, MID1, TEX9, KDM2B, TEAD2, ANO8, ZC3H12C, PHKA2, CLDN8, MATK, TP53, POLA2, KDM6A, ZNF420, EPN3, RFX7, KLF8,
BLTP2, APLN, PRND, TRRAP, CDCA3, DNAH2, ALDOA, CLIC6, RAN, ELOF1, RNF43, TPP2, EXOC5, SRSF2, DDT, ESYT1, NRXN3, FRS2, KCNC2, NXF1, OR4B1, PGAP3, LINC00114, ARNT2, TK2,
SKAP1, DNASE1L1, NXN, OR7A17, TVP23B, MAPRE2, METTL4, ARID3B, PELP1, BRCA1, ZNF528, OSER1, PHF5A, CNGB1, NCOR1, SSTR2, PIK3R2, TLR7, EGFL6, PEG3, FLT1, CRTC3, RNF121, MTCL1, INTS14,
SLC7A1, GAN, HHIPL1, DNAH9, GMFG, PLCB1, GJB6, FOXA1, CDK4, GVINP1, RBM39, SPTLC2, SLITRK4, OR8S1, UMOD, PTGER2, ZNF574, OR2AG1, KRABD4, SLC38A5, TM7SF3, PELI2, NAV3, ARHGEF18, VEGFD,
OR4D11, CACNA1C, BSCL2, MT1B, SUPT4H1, BIRC8, KRTAP19-4, RAP2C, NXPE4, PTPRB, ISOC2, GEMIN4, C1QTNF5, PPP2R1A, PHF21A, OR4F6, DDX47, OR4M2, CCDC34, DDX42, MRTFB, MNS1, ISM1, PFKFB1, LGR4,
GNPTAB, RDX, EML2, KMT5B, CHRNA5, SAV1, HIPK3, NR0B1, KRTAP3-1, CHM, NTS, SIK2, ERH, IGF1, BCL2, CDC6, THAP12, UQCRC2, DGKH, RASGRP4, CHST14, SLC6A14, CITED1, EEF2, CIAO2B,
ARAP1, SLC9A6, MAPRE1, CASK, OR2D3, CCNT1, FBXO22, GALC, CNOT3, RWDD2B, ERCC5, DNAJC3, PIGA, DGKZ, KCTD10, MARCHF10, TUBGCP5, SRXN1, ZNF154, TUBA8, MYOCD, SLC12A6, CD59, CLCN7, APCDD1,
SAMD14, PPP1R1B, KCNK10, OR6C4, PLXDC1, HCAR1, TLCD1, CAPN3, CHAMP1, C18orf15, TCL1B, PPP6R3, PC, TRIP11, AAAS, JMJD6, PLCZ1, NECAP1, ABCD2, TEX2, LUZP2, FAM222B, RNF41, FFAR2, SF3A1,
TM9SF2, PHF6, USP14, PLIN1, NTAN1, OR1G1, TP53BP1, RPL3, MUC6, OR4C15, INO80, CYP4F2, OR52M1, PSMF1, HERC1, TNFRSF1A, ALG10, HEXIM2, TNFRSF19, ZNF335, NEDD4L, CCNL2, LMO3, IRAG2, BEX3,
NRDE2, AIP, IDH3B, M6PR, DOCK11, SYCP2, KRTAP10-12, PNCK, ADAMTS10, HDAC6, ANKFN1, KRTAP6-3, ZMAT1, OR6C74, RABAC1, FANCB, TBX5, ZNF397, TMEM100, LACRT, SLC2A14, FANCI, TRAPPC6A, ERBB3, DNAJC17,
AKT1, GART, MEIS2, DPP8, ATP2A1, GNS, OXGR1, RBM11, PHLDA1, MIA2, OR4C3, GGN, SLC37A2, PMFBP1, PIWIL1, GAS2, SACK1E, BUB1B, POLA1, ZNF185, TRO, ATOSA, STARD5, DPF3, SUOX,
ZNF417, TAF10, TRPC5, PROSER1, OR51F1, EIF1, CHEK1, ZNF423, MTHFS, OAS3, SLC37A4, TTC17, RPL17, ANGPTL5, ZNF140, OR4X2, UBL3, LMAN1L, RPL21, NPAS3, LIMK2, AP2S1, ALDH3A2, ARHGAP20, TTPAL,
PRMT5, MSI2, CRYAB, SRRM2, AGBL2, GABRQ, CNTN1, BACE1, OSBPL1A, CD226, NAB2, SCPEP1, MAGEH1, SERPINA11, TRPM7, FAH, ZNF132, TWF1, ZNF331, CAPS2, ZNF24, FXYD5, KLRA1P, IL1RAPL1, HTR3A,
KNL1, RHOF, POLI, OR7E19P, EPB41L1, PPP1R16B, CRLF3, ZNF341, CLCN5, DHRSX, ARHGAP35, FOXR2, SSH2, MTMR8, MAP3K12, RNF26, ATN1, KLF2, ZSCAN5A, KCNJ8, GK, NUP98, MAPK7, CDKN1B, GALNT8,
ZNF227, NECAB2, TK1, OR51V1, ZNF567, CDH13, AGPAT3, ERG, ARMCX5, DNAAF4, TNRC6C, NEDD4, DNAJC7, GPC3, HEPHL1, OR4K15, SIX6, PFKM, DDB1, ACOX1, CBLL2, CKAP4, RRBP1, CRYZL1, TM9SF1,
ASXL3, TCEAL8, ASCL1, SPATA13, FBXO7, VWF, CHD3, GALNT18, FHOD1, GGA2, SNW1, ZNF180, ATF7IP, KLHDC2, NCF4, OR51M1, GDPD5, OR52E2, C11orf40, PNKP, TPM1, MESP1, ZNF41, PAN2, GAB2,
CST11, KRTAP10-3, SATL1, SENP1, B3GAT1, MINDY2, SFSWAP, MB, NEFH, CHRDL2, TRIM6, RASGRP1, TRHDE, CLASRP, MRM1, LTA4H, TUB, MRPL45, RNF213, GNPNAT1, FUNDC2, MN1, ST8SIA2, UMODL1, MGST1,
DHRS7B, GIT2, SLC7A8, CATSPERG, AAR2, CIAO2A, PKNOX2, ALOX12, RAB3D, UNC79, NRXN2, OR8D1, TCF15, LILRB4, SPATA25, RPL26, RBL1, KCNQ1DN, KRT32, MSRB3, KLF5, PRKCG, ZNHIT2, IKZF4, CDR1,
TICRR, CACNB3, CCL16, DNAI7, DIAPH2, OR4D1, ETFB, NGRN, OR8D2, GUCD1, ATP5MC1, FXYD6, MS4A10, TYMSOS, ALDOC, SNU13, MBNL3, OTUD5, SF3B2, DDX28, GABARAPL3, CLDN14, RAB1B, MOAP1, H19,
ERCC4, SLC38A1, ZNF236, TRAPPC2, HNRNPM, KRT12, CIC, VSIG2, POLDIP3, LINC00029, ACAD10, CSF2RA, AP1G1, RFC3, CBX5, MAP2K6, OR8U3, CDH26, RAP2A, UCHL3, TOX3, MICAL3, ABCG1, GSG1, COMMD9,
JUP, KBTBD6, SHKBP1, RBMX, IFT81, KCNC1, PTPRS, MARK2, PPP1R13L, KCNJ4, KLK4, MUM1, JOSD1, NXPE1, VAPA, NPC2, NAPG, ENOX2, LRRK1, GLS2, CEP295, ISL2, VPS35, CACNG3, JPH3,
MED6, SCN8A, CHRM5, MRGPRX4, FUT4, ARR3, EMC7, VSIG4, ZNF20, OR10H1, NDUFAF1, ACTC1, EFHC2, KLHL28, TGM1, CRY2, OR5E1P, ABCA7, RAB8A, SELPLG, KAT14, HSD17B12, L3HYPDH, IGLC2, GOLM2,
U2AF1L4, HNRNPUL1, TTC23, ALKBH1, LENG9, DCAKD, SLC14A2, TMPRSS3, ELL3, OR11G2, MYO5B, ZNF280B, ROBO3, MYO9A, DVL2, GANAB, PRPF19, KRTAP1-3, CDIP1, MTMR4, CHSY1, SH3GL1, CHST1, MRE11, TRAF4,
PCDH8, IL16, NUDT4, ANKRD27, CASC3, TGFB3, ERC1, ZNF667, NTN4, H1-0, DPY19L2, XRN2, CCNB2, OR51I2, ZNF521, GRIN2B, CHD4, SCO1, PAX1, CHD8, ADAT1, TOP3A, TAOK2, CHST4, SEC14L2,
SCAF4, ATP6V0D1, SART3, HYOU1, OR10S1, ACAT1, MON1B, OR8B4, FAM81A, HNRNPL, ABTB2, NFIX, IMPA2, SULF2, WWOX, USP30, ZNF609, TSLIG3B, ALX4, FAM234A, UBE2S, USP31, SKA1, XRRA1, HNRNPUL2,
RTTN, NETO1, APBA2, EPS8, OR8I2, GAGE5, DDX39A, MED16, SHANK1, NR1D1, TMEM9B, SBF2, LRP1, CTC1, DPAGT1, TARS3, ZNF18, RECQL, AURKA, SUZ12P1, EPB41L3, TMEM107, LYVE1, DENND2B, WBP11,
PAF1, KCNJ1, JAM2, TDRD9, SLC8A3, PRR4, FCHSD2, CTU1, TC2N, ARHGAP23, RPL18A, AGAP2, SLC1A2, OR52N1, GIPR, GTF2F2, MAGEE2, FREM2, ALPK3, CDCA5, PRKAG1, A2ML1, USPL1, ACVRL1, ADAMTS1,
AMOTL1, ATP5PF, ETFA, EFL1, PLP1, COG1, ADCY4, WSB2, KIF16B, ZNF182, TXNL4B, ALG9, KRT28, UBL7, OR51F2, FMNL3, PRDM10, CDC27, NXT2, TSR1, FGD6, HDHD2, NOL4L, BCL2L13, WNK1,
PTPRM, GGT7, HDAC7, OR51T1, GCN1, SLC25A18, KLK13, ITGA11, ZNF45, SLC2A10, ZC3H13, SELENOH, KATNAL1, DLEU7, NCOA6, NRGN, EMC9, GPR183, NF1, ARL6IP1, TSHZ1, KRTAP9-4, LIG1, PARD6B, SIRPB2,
PAX9, EIF4B, CIB1, SPATA32, XRCC1, AOC2, NPAT, NLRP2, MTMR2, ZNF875, ZNF548, DUSP21, BTK, EDC3, SLC35A2, ZFP1, ACSM2A, DTNA, ZMYM3, ACR, ARHGAP6, DET1, TRIM37, MPZL2, RPA4,
KRT36, SLC27A2, OTX2, OR7A10, TMEM62, OR51D1, HSP90AA1, EPCIP, ENOSF1, CYSLTR1, SKA2, TGM5, FAM219B, TXNDC16, RARG, MAGEB4, VKORC1, COQ9, OR10A2, KCNJ15, MAP6, KRTAP13-1, SPTLC3, COPS3, LPXN,
E2F8, STX16, DHRS1, RCVRN, MCTP2, OR5M11, ZCCHC2, SPAG7, TBC1D15, DUSP9, COX16, TXN2, DCC, DLG2, ETV2, MBP, KCNAB3, YWHAH, SNAP29, AQP9, WNT5B, TAF1, ARID2, RPL39, TRPM1,
TMEM88, TMPO, SQOR, NOS1, RAD51D, HERC2, MAP4K1, CASKIN2, CLN6, VSIG1, EIF6, KRTAP9-3, RUBCNL, RAB31, SMTN, PCGF2, STOML1, BLVRB, ZSCAN2, MIPEP, C14orf93, ZNF334, TBC1D21, CLDN2, SLC23A2,
CNOT1, GLRX5, FFAR1, DCAF5, PRRG3, TAFA5, SP1, DPH6, KRT34, DSC3, MMP28, PRR12, STRN4, SPIRE1, RNPS1, LMO1, NRL, HOXB6, BAZ2A, SMG8, BIRC2, FHOD3, LHX5, INE1, TSSC4,
CTDSPL2, EXPH5, MRPL51, COL18A1, AKAP11, NTRK3, NYX, CPEB1, CENPT, IFT140, MED12, KRTAP4-4, CACNB1, LTBP4, TIMM9, AKAP3, AKAP10, RHBDD3, SHCBP1, BCORL1, KAT5, VRK1, OR6X1, TSFM, VAMP7,
ZFP36L1, EP300, COMMD6, JAML, KCNE5, FAM120C, RCBTB1, SYT13, PER1, GPRASP2, HOXC13, SNHG29, TXNDC2, FOXP3, COL4A2, RNASE4, CTDNEP1, NXF4, MAPK4, PRDX2, YY2, ZNF516, GLG1, RFC5, SLITRK5,
GATA1, PRG2, UBC, PAK5, PAPOLA, PCDH11X, RRM1, NAP1L3, TINF2, GLP2R, ZFC3H1, TNPO2, LINS1, IGFBP6, KLHL4, EXT2, MAN2B1, CRYBA1, SMPD3, LRP6, SNX19, ADPRHL1, LMBR1L, DCTN2, MPPE1,
NOP2, UACA, PRDM15, ZNF224, EIF3F, UPF3B, IL1RAPL2, MIS18A, DUT, OR56A3, LYPD5, KAT7, BLCAP, IGLC1, UGGT2, OR13H1, SUGP2, SLC6A5, ZNF558, OR8H2, GSDMB, PHB2, GPHB5, TOX2, ADAM21,
C1QL4, SERPINB7, CDK12, ONECUT2, CAMTA2, OR52A1, OR2Z1, MAPT, ESRRB, PDZRN4, LHFPL1, CAPN6, EP400, SRSF1, LMO2, TCP10L, PWWP3B, DNAH3, RNF6, SNAP25, WIPI1, ZNF384, HES7, POLD3, PDHA1,
HERPUD1, LCA5L, BET1L, IMP3, RPS13, BTBD3, SLC2A4, PIR, MRPL17, SLX4, ZNF81, SCARF1, RPL41, AKAP8L, NFRKB, BCL11B, COL4A1, TIMELESS, GPATCH8, IGLV6-57, ADIPOR2, LETMD1, GPKOW, DNAL4, PDK3,
CLUL1, OR5AU1, RNF111, MUC15, GDPD2, TGM7, TRPC4, PCNX1, PPM1D, TXNRD1, PLET1, TANC2, PSMC3, CYB5R3, TSC22D1, ARHGAP5-AS1, MED9, MLLT6, PRDX4, WDR59, SERPINA5, OSGEP, LUZP4, CETN2, DIDO1,
NAT9, FGF14, ESPL1, RALBP1, SNRNP70, ZNF551, BMX, SOX5, SNAPC1, UXT, VPS4B, NAP1L2, HPS4, SPAG9, PSMC6, TUBGCP6, PIEZO2, TMX4, HDAC8, PWP2, FBXO31, TIMM8B, NR1H4, TULP3, APOL3,
RUNX1, ARHGAP17, PSMC4, ZFHX3, USP51, RLIM, LENG1, NEUROD4, FBL, L3MBTL1, CCL2, SYTL4, MAGEB2, SMARCD2, PNPO, GAS7, CLIC2, TIMM50, FBXL20, PLEKHG2, GRWD1, RPS17, NEDD1, RBM25, PPARA,
NDP, DNAH17, PCDH17, CDADC1, CCL4L2, NLRP11, FBF1, RAB5B, ELK1, FPR3, PCNA, ITM2A, SCGB2A2, CD9, GSC, NTHL1, SIRT3, KANK2, WNK3, SV2B, KCNA5, TRIM68, SLC41A2, GPRC5D, CRX,
MED15, KITLG, SLC3A2, LCP1, CUL4B, TRMT5, CARD14, IGSF9B, CAPNS2, ATP5MC2, SLC2A13, NFAT5, MRPL27, DMD, WARS1, SHF, SMAD4, GLDN, GAGE8, BLOC1S1, RNF34, TEP1, SMPX, OR9Q2, TRAPPC8,
RFX4, CMTM2, KSR2, OR5M1, SERF2, ADAMTS17, POLG, MED14, MGA, CACNA1G, CEACAM3, RBM23, LLGL2, KDM4D, TMEM106C, TMEM242, MICAL2, TBX3, CBX8, LINC00469, OR8H3, OR3A4P, RNF169, OR5A1, TMEM102,
FLCN, OR52B2, SIN3A, TSHR, JAG1, TMCO5A, OLFML1, KCNE1, CAPRIN2, CHMP2A, PCDH19, TEX101, SYNE2, C2CD2, BBS4, ANKRD11, CCL17, SLC43A1, MYO18A, WNT11, SMC1A, TGM2, HORMAD2, ATP5PO, DLG3,
PDZD11, RPGR, SMIM11, AMIGO2, SCML1, CYP2A6, HBG2, POLE, NKRF, ABCC9, MAP1S, EDA2R, TMC3, JAM3, NDUFV2, MTMR1, ACIN1, PPP2R5E, LRRC57, ESR2, LRFN5, PHF12, ESD, LRTOMT, CNDP2,
PTMAP7, ADAM20, POMT2, OR7E18P, XBP1, DDX11, CRADD, EPYC, VPS29, OR51B4, KRTAP11-1, RNASE7, GALNS, MTCP1, THBS1, DDI1, RORA, BPTF, RTN1, TMCC3, POLR2M, TOB1, CTRL, ICAM1, PPP2R3B,
ING4, TSHZ3, SFI1, NETO2, RAX, HOXC9, MROH8, DRP2, SNX12, OR51I1, THAP10, NLGN3, RPLP1, SMOX, SDCBP2, TBCD, CCPG1, WFDC6, ZDHHC13, ATXN3L, JPT2, ADCY6, IL18, SCN4B, PRCP,
TSSK4, STARD13, USP12, RNF157, IRF3, F8, CLUH, BRIP1, STK24, OR1S2, KRTAP4-11, MORC2, CCDC88C, EEF1G, SMG6, ZNF587, ACOT9, SETD3, KIF18A, SGTA, VDR, HIPK4, KRT38, ZIM2, NUMA1,
NXT1, IGBP1, MMP1, AFG3L1P, GGA3, HMBS, GNA13, SSH1, DAGLA, HSPH1, CEP152, ADAMTS5, ZMAT5, KIF22, SBNO1, VCF1, DNAH10, USH1C, ZRSR2, RECQL5, KCNA1, MRPL10, NDUFB11, UBB, BCOR,
PYM1, CAND1, PTGR2, RBBP9, RRP8, NUP85, PKD1L3, RCBTB2, DPM1, DHODH, QRICH2, TRA, AHCY, NAGA, CHST5, WWP2, OR56B4, OR4K1, MED31, YLPM1, GPRASP1, ZCCHC14, ZNF135, GNG2, RPS27L,
STAG2, STT3A, WAS, ACP2, LINC00052, UFD1, NONO, LPO, MRPL48, TAF1D, ZNF569, HCCS, MADD, ZNF610, GPR19, CRY1, KDM5A, RP2, DTD2, SPG7, SYT16, RAB5C, SCAMP5, MYH6, DSCR9,
METRNL, PDE3A, RAB38, CYP2A7, ADGRD1, EAPP, G6PD, TMSB15A, FAM161B, ZNF175, CHEK2, DOCK9, NAE1, HEPH, KIF5A, MS4A5, TUFM, MECP2, NUP50, NQO1, APMAP, PEX16, SYTL2, PA2G4, MED17,
PPP1R2C, DLGAP5, MID1IP1, DKC1, GOLGA8A, OSBP2, PPP2R5C, HOMEZ, EFCAB11, GRPR, POP4, DAAM1, DIAPH3, ADGRG2, ALDH6A1, ZNF75D, MYO19, KRR1, ATP6V1D, CBR3, CES5A, GLRA2, SPATA20, SMAD9, PRH1,
PRKCH, BLOC1S6, MED19, STRA13, CYFIP1, NKAPP1, STAT2, LGALS13, MLXIP, PSMD3, PSMG1, LGALS4, RIT2, PICALM, SAP18, ATXN3, STX10, ZNF83, ITGBL1, UTP6, RSPH14, TIAM1, EXD1, SSRP1, WDR44,
TCF20, SEPHS2, LGALS14, UBE2Z, GDAP1L1, MEG3, TMEM31, MTA2, TGIF1, OR2C1, MANSC1, SAXO6, VTN, RPL38, YES1, CDK11B, PLCG1, OTOP3, DSTN, KRTAP4-8, ANAPC7, IGF1R, ZNF19, TDG, UBA1,
L3MBTL4, KIF2B, KRT31, FAR1, METTL3, BORCS6, DHX34, HIGD1B, OR51B5, CCBE1, PHC1, ABHD2, TFDP1, ESCO1, EFS, NUDT21, CDK8, PITPNB, GUCY1B2, UBE2C, FUS, USP43, STAB2, RBM4B, STAC3,
CYP2R1, HPX, CDIN1, POLE2, EIF2S2, MNT, DENND10P1, SIRPB1, MXRA5, RCE1, PPIB, CHGA, E2F1, STX5, TMED8, LIPC, TIMM17B, CA5B, BCR, NAV2, CALCOCO1, ZNF226, BPIFB4, FPR2, DDX19A,
RIPK4, IGHG1, CPNE1, ZFHX2, MICU2, AIFM1, C3, SNX5, CFL2, PRH2, RBM14, FBXO33, PLA2G15, LGI4, ADRM1, DRG1, KCNJ16, OR10A5, PHKA1, CNTNAP4, OR4A15, OR8A1, SPRED1, GPI, RPS16,
SEC11A, PTMS, CDK16, GABRA3, FHL1, ADGRG4, MBTPS2, EIF4ENIF1, VRK3, MTNR1B, DNAJA4, USP36, CTPS2, GTF2A1, RAB30, ZBTB44, OR4D6, ADGRE3, ARL14EP, PMEL, SYNJ1, NAGLU, APIP, PCTP, MRPL21,
MNAT1, KRTAP6-1, ZNF345, USP18, TMEM258, ATP9B, CCNB1IP1, ZNF133, FOXJ1, PNP, PPP2R3C, ZNF48, TCEAL1, ALPK2, TXNDC11, TAFA2, SLC38A2, NUDT10, TSG101, GNB1L, PIN4, PPP4R4, L1CAM, PHLDB1, SNRPN,
TRIM3, SRPRA, DNAL1, NTF3, PLCB4, CDKL5, OR6C2, ZMYND8, KDM6B, MAML2, CBFA2T2, KRT2, GRAP2, RAB27A, C15orf32, MYH9, ZNF577, TM2D3, SLC6A13, NANP, PAWR, ACYP1, UBE2E4P, ARHGAP11A, BLM,
TSPAN3, STARD6, RXYLT1, OR7G1, ZZEF1, DIPK2B, H2AX, IGLV4-3, DERA, MIA, SLC35H1, SRP14, TSPYL2, DPH1, HOXB2, PHLPP1, DYRK1B, TSHZ2, RIC8B, NHS, DHX40, ZNRF3, SPRY3, MS4A7, POLR3K,
ZNF28, PCYT1B, ZSCAN29, DIS3, PHAF1, KANSL1, ZNF23, SLC22A17, PJA1, RASD1, LINC00324, TBK1, OR7C2, OR2AG2, TGM3, TEKT3, NDEL1, RIC3, TMEM230, OR4C6, CIITA, DCX, DDX55, ZNF668, SDC4,
CCL4, KIAA0753, ZNF530, DCAF7, NPAS4, MUC16, SGSH, DGCR2, EED, KRAS, TIMM22, RPS25, ATP5MG, NTF4, OGT, OR9Q1, ZNF585A, PRKAB1, AP2A2, TRAV20, RPUSD4

Gene set: E2F1-17053090-MCF7-human
Study: PMID:17053090
